Organism: Homo sapiens
Source: Alliance of Genome Resources disease annotations
Evidence codes: IAGP association of genotype and phenotype; IEA electronic annotation

Associated genes (1):
- TNPO3 (transportin 3): implicated via orthology, IEA based on Tnpo-SR (Dme) | implicated, IAGP

Disease: autosomal dominant limb-girdle muscular dystrophy type 2
An autosomal dominant limb-girdle muscular dystrophy that has material basis in heterozygous mutation in the TNPO3 gene on chromosome 7q32.
Identifier: DOID:0110304
Synonyms: autosomal dominant limb-girdle muscular dystrophy type 1F; LGMD1F; muscular dystrophy limb-girdle type 1F
Parent terms: is a autosomal dominant limb-girdle muscular dystrophy
